microRNA set: GO0060536 cartilage morphogenesis
Species: Homo sapiens
Database: miEAA, miRWalk GO mature

microRNAs (22):
hsa-miR-877-5p, hsa-miR-181a-5p, hsa-miR-630, hsa-let-7c-5p, hsa-miR-9-5p, hsa-miR-21-5p, hsa-miR-148b-3p, hsa-miR-203a-3p, hsa-miR-182-5p, hsa-let-7d-5p, hsa-miR-223-3p, hsa-miR-204-5p, hsa-miR-335-5p, hsa-miR-153-3p, hsa-miR-138-5p, hsa-miR-1-3p, hsa-miR-196a-5p, hsa-let-7b-5p, hsa-miR-545-3p, hsa-miR-124-3p, hsa-miR-26b-5p, hsa-miR-92a-3p
